# urofacial syndrome

Organism: Xenopus laevis
Source: Alliance of Genome Resources disease annotations
Evidence codes: IEA electronic annotation

A syndrome that is characterized by inverted facial expressions in association with a severe and early-onset form of dysfunctional urinary voiding.

Associated genes (2):
- lrig2.L (leucine-rich repeats and immunoglobulin like domains 2 L homeolog): implicated via orthology, IEA based on LRIG2 (Hsa)
- hpse2.L (heparanase 2 (inactive) L homeolog): implicated via orthology, IEA based on HPSE2 (Hsa)

Identifier: DOID:0050816
Synonyms: hydronephrosis-inverted smile; hydronephrosis with peculiar facial expression; Inverted smile and occult neuropathic bladder; inverted smile-neurogenic bladder; Ochoa syndrome; partial facial palsy with urinary abnormalities
Parent terms: is a autosomal recessive disease; is a urinary system disease; is a syndrome; is a Facies
